# inositol monophosphate 4-phosphatase activity

Organism: Macaca mulatta
Source: Gene Ontology annotations
Aspect: molecular function
Evidence codes: IEA electronic annotation

Catalysis of the reaction:1D-myo-inositol 4-phosphate + H2O = myo-inositol + phosphate.

Genes annotated directly (3):
- IMPA1 (inositol monophosphatase 1): enables, IEA
- IMPA2 (inositol monophosphatase 2): enables, IEA
- INPP5F (inositol polyphosphate-5-phosphatase F): enables, IEA

Identifier: GO:0052833
Parent terms: is a inositol monophosphate phosphatase activity
